Organism: Schizosaccharomyces pombe
Source: PomBase single-locus phenotype annotations

Genes whose perturbation gives this phenotype (3):
- act1 (actin): cps8-188 (amino_acid_mutation, Not assayed or wild type, microscopy) PMID:8774852
- orb6 (serine/threonine protein kinase Orb6): orb6-as2 (amino_acid_mutation, microscopy) PMID:19646873
- ubr1 (N-end-recognizing protein, UBR ubiquitin-protein ligase E3 Ubr1): ubr1delta (deletion, microscopy) PMID:23697806

Further genes annotated to more specific terms (36):
- acp2 (F-actin-capping protein beta subunit acp2)
- adf1 (cofilin)
- ags1 (cell wall alpha-1,3-glucan synthase Ags1)
- ain1 (alpha-actinin)
- bgs1 (primary septum and spore wall linear 1,3-beta-glucan synthase catalytic subunit Bgs1)
- bud6 (actin-interacting protein 3)
- cdc12 (cytokinetic formin Cdc12)
- cdc15 (F-BAR domain protein Cdc15)
- cdc3 (profilin)
- cdc8 (tropomyosin)
- chr4 (SEL1/TPR repeat protein1, 3-beta-glucan synthase regulatory factor Chf3/Chr4)
- chs2 (chitin synthase-like protein 2)
- eng2 (endo-1,3(4)-beta-glucanase)
- erg25 (C-4 methylsterol oxidase)
- fim1 (fimbrin)
- gmf1 (actin regulatory protein gmf1)
- imp2 (F-BAR domain protein Imp2)
- med18 (mediator complex subunit Med18)
- med31 (mediator complex subunit Med31)
- med8 (RNA polymerase II mediator complex subunit Med8)
- mid1 (anillin-related medial ring protein Mid1)
- myo2 (myosin II heavy chain myo2)
- myo51 (myosin type V)
- myo52 (myosin type V)
- myp2 (Myo3-like myosin II heavy chain myp2)
- ppa2 (serine/threonine protein phosphatase PP2A catalytic subunit Ppa2)
- ppb1 (calcium-dependent serine/threonine protein phosphatase calcineurin catalytic subunit Ppb1)
- pxl1 (paxillin-like protein Pxl1)
- rga2 (putative Rho-type GTPase-activating protein Rga2)
- rlc1 (myosin II regulatory light chain Rlc1)
- rng2 (IQ motif containing GTPase activating protein)
- sec3 (exocyst complex subunit Sec3)
- skb15 (p21-activated protein kinase inhibitor Skb15)
- spt8 (SAGA complex subunit Spt8)
- sty1 (mitogen-activated protein kinase Sty1)
- ypa2 (serine/threonine-protein phosphatase 2A activator 2)

Phenotype: abnormal actin cytoskeleton morphology during vegetative growth
A physical cellular phenotype observed in the vegetative growth phase of the life cycle in which the size, shape, or structure of the actin cytoskeleton is abnormal.
Identifier: FYPO:0000350
Parent terms: is a abnormal cytoskeleton morphology during vegetative growth; is a abnormal actin cytoskeleton during vegetative growth
Child terms with annotated genes: abnormal actin cortical patch morphology (2); elongated actin filaments (2); abnormal actin cable morphology (15); abnormal actomyosin contractile ring morphology (18); aggregated filamentous actin in cytoplasm (6); dispersed filamentous actin (4)
